DCUN1D3
Homo sapiens, miEAA, miRTarBase mature

microRNAs (59):
- hsa-miR-1207-5p
- hsa-miR-1233-3p
- hsa-miR-1270
- hsa-miR-1277-5p
- hsa-miR-129-1-3p
- hsa-miR-129-2-3p
- hsa-miR-1303
- hsa-miR-130a-3p
- hsa-miR-130b-3p
- hsa-miR-148a-3p
- hsa-miR-148b-3p
- hsa-miR-152-3p
- hsa-miR-185-5p
- hsa-miR-18a-5p
- hsa-miR-1910-3p
- hsa-miR-19a-3p
- hsa-miR-19b-3p
- hsa-miR-2113
- hsa-miR-223-5p
- hsa-miR-298
- hsa-miR-300
- hsa-miR-301a-3p
- hsa-miR-301b-3p
- hsa-miR-3606-3p
- hsa-miR-3666
- hsa-miR-3714
- hsa-miR-381-3p
- hsa-miR-3919
- hsa-miR-3942-3p
- hsa-miR-4295
- hsa-miR-4306
- hsa-miR-4531
- hsa-miR-454-3p
- hsa-miR-4644
- hsa-miR-4693-3p
- hsa-miR-4696
- hsa-miR-4709-5p
- hsa-miR-4736
- hsa-miR-4763-3p
- hsa-miR-5009-3p
- hsa-miR-5011-5p
- hsa-miR-5100
- hsa-miR-511-3p
- hsa-miR-513a-3p
- hsa-miR-513c-3p
- hsa-miR-5192
- hsa-miR-5197-5p
- hsa-miR-548ac
- hsa-miR-548bb-3p
- hsa-miR-548d-3p
- hsa-miR-548h-3p
- hsa-miR-548z
- hsa-miR-5580-3p
- hsa-miR-5680
- hsa-miR-6083
- hsa-miR-620
- hsa-miR-624-3p
- hsa-miR-6511a-5p
- hsa-miR-7150
